muscle cell fate specification
Homo sapiens, Gene Ontology annotations

The process in which a cell becomes capable of differentiating autonomously into a muscle cell in an environment that is neutral with respect to the developmental pathway; upon specification, the cell fate can be reversed.

Identifier: GO:0042694
Parent terms: is a cell fate specification; part of muscle cell fate commitment
Aspect: biological process
Evidence codes: IBA biological aspect of ancestor

Genes annotated directly (1):
- MYL2 (myosin light chain 2): involved in, IBA
